Relations of Homo sapiens PNLIPRP1 in MSigDB transcription factor motif sets, through Pathway Commons

PNLIPRP1 has its expression controlled by GATA1; GATA6; LMO2.